Organism: Homo sapiens
Source: DSigDB
Evidence: approved drug, PubChem bioassay activity

Targets (2):
- CHRM4 (cholinergic receptor muscarinic 4)
- SLC6A4 (solute carrier family 6 member 4): Ki 0.001 uM

Compound: Escitalopram oxalate
